POM121C (Homo sapiens): relations recorded in curated interaction databases

POM121C interacts with AGR2 (BioGRID/HPRD) [PMID 16189514, 25416956, 30575818, 32296183]; AHSA1 (BioGRID) [PMID 26693507]; AP1B1 (BioGRID) [PMID 32296183]; AP2B1 (BioGRID/HPRD) [PMID 16189514, 32296183]; APC (IntAct/BioGRID) [PMID 20936779]; ASGR2 (BioGRID) [PMID 26186194]; ASIC1 (BioGRID) [PMID 33961781]; ATXN1 (BioGRID/HPRD) [PMID 16713569]; B3GALT4 (BioGRID) [PMID 33961781]; B4GALT2 (BioGRID) [PMID 33961781]; B4GAT1 (BioGRID) [PMID 33961781]; BOLL (BioGRID) [PMID 32296183]; BRCA1 (BioGRID) [PMID 25184681]; BSCL2 (BioGRID) [PMID 26186194, 28514442, 33961781]; BSND (BioGRID) [PMID 33961781]; BTNL9 (BioGRID) [PMID 33961781]; C3orf52 (BioGRID) [PMID 33961781]; CAMK2B (BioGRID) [PMID 33961781]; CAMK2D (BioGRID) [PMID 33961781]; CCDC57 (BioGRID) [PMID 32296183]; CCL3 (BioGRID) [PMID 33961781]; CCNF (BioGRID) [PMID 36114006]; CDH5 (BioGRID) [PMID 28514442, 33961781]; CEACAM6 (BioGRID) [PMID 32296183]; CEP55 (BioGRID/HPRD) [PMID 16189514].
POM121C interacts with CEP76 (BioGRID) [PMID 25416956, 32296183]; CERT1 (BioGRID/HPRD) [PMID 16189514]; CFTR (IntAct) [PMID 36012204]; CGRRF1 (BioGRID) [PMID 26186194]; CHRM3 (IntAct/BioGRID) [PMID 28298427]; CHRNA9 (BioGRID) [PMID 26186194, 28514442, 33961781]; CHRNB1 (BioGRID) [PMID 33961781]; CHRNB2 (BioGRID) [PMID 33961781]; CIAO2A (BioGRID) [PMID 33961781]; CLDN3 (HPRD) [PMID 16169070]; CLEC4A (BioGRID) [PMID 33961781]; COG6 (BioGRID) [PMID 32296183]; CTDSP2 (BioGRID) [PMID 26186194, 28514442, 33961781]; CTLA4 (BioGRID) [PMID 33961781]; CUL4B (BioGRID) [PMID 28225217]; DDA1 (BioGRID) [PMID 37689310]; DERL1 (BioGRID) [PMID 34079125]; DGCR2 (BioGRID) [PMID 33961781]; DKK3 (BioGRID) [PMID 33961781]; DLK1 (BioGRID) [PMID 26186194]; DTX2 (BioGRID) [PMID 35198878]; DYRK1A (BioGRID) [PMID 26949739]; DYRK1B (IntAct/BioGRID) [PMID 32707033]; EFNB2 (BioGRID) [PMID 26186194]; EIF4ENIF1 (IntAct/BioGRID) [PMID 27173435].
POM121C interacts with EMD (BioGRID) [PMID 34079125]; ESR2 (IntAct) [PMID 21182203]; EVA1B (BioGRID) [PMID 33961781]; EVA1C (BioGRID) [PMID 26186194]; F12 (BioGRID) [PMID 33961781]; FAM168B (BioGRID) [PMID 32296183]; FBLN5 (BioGRID) [PMID 33961781]; FBXO38 (BioGRID) [PMID 30804394]; FHL3 (BioGRID) [PMID 33961781]; FMOD (BioGRID) [PMID 33961781]; FXR2 (BioGRID) [PMID 21516116, 25416956]; G3BP2 (BioGRID) [PMID 26186194, 28514442, 33961781]; GFAP (BioGRID/HPRD) [PMID 16189514]; GJD3 (BioGRID) [PMID 34079125]; GLE1 (BioGRID) [PMID 29395067]; GOLGA2 (BioGRID/HPRD) [PMID 16189514, 32296183]; GRIA2 (BioGRID) [PMID 26496610]; GYG1 (BioGRID/HPRD) [PMID 16189514]; H4C1 (BioGRID) [PMID 30804502]; H4C11 (BioGRID) [PMID 30804502]; H4C12 (BioGRID) [PMID 30804502]; H4C13 (BioGRID) [PMID 30804502]; H4C14 (BioGRID) [PMID 30804502]; H4C15 (BioGRID) [PMID 30804502]; H4C16 (BioGRID) [PMID 30804502].
POM121C interacts with H4C2 (BioGRID) [PMID 30804502]; H4C3 (BioGRID) [PMID 30804502]; H4C4 (BioGRID) [PMID 30804502]; H4C5 (BioGRID) [PMID 30804502]; H4C6 (BioGRID) [PMID 30804502]; H4C8 (BioGRID) [PMID 30804502]; H4C9 (BioGRID) [PMID 30804502]; HELZ (IntAct/BioGRID) [PMID 27173435]; HFE (BioGRID) [PMID 33961781]; HINFP (BioGRID) [PMID 17577209]; HLA-DPA1 (BioGRID) [PMID 26186194, 28514442, 33961781]; HLA-DQA1 (BioGRID) [PMID 33961781]; HLA-DRB1 (BioGRID) [PMID 33961781]; HLA-DRB5 (BioGRID) [PMID 33961781]; HLA-G (BioGRID) [PMID 33961781]; HOMER3 (BioGRID) [PMID 25416956, 32296183]; HSD17B11 (BioGRID) [PMID 34079125]; HSD3B7 (BioGRID) [PMID 34079125]; HSF1 (BioGRID) [PMID 36339263]; IFI16 (BioGRID) [PMID 25693804]; IGF2BP3 (BioGRID) [PMID 35031058]; IL20RB (BioGRID) [PMID 26186194, 28514442, 33961781]; IPO5 (BioGRID) [PMID 33961781]; ISLR (BioGRID) [PMID 33961781]; ITM2C (BioGRID) [PMID 33961781].
POM121C interacts with JMJD7 (BioGRID) [PMID 32296183]; JPH4 (BioGRID) [PMID 28514442, 33961781]; KCNA2 (BioGRID) [PMID 33961781]; KCNA4 (BioGRID) [PMID 33961781]; KCNE3 (BioGRID) [PMID 33961781]; KLF8 (IntAct/BioGRID) [PMID 35140242]; KLRG2 (BioGRID) [PMID 28514442, 33961781]; KPNA2 (BioGRID) [PMID 35271311]; KPNA3 (BioGRID) [PMID 33961781, 35271311]; KPNA4 (BioGRID) [PMID 33961781, 35271311]; KPNA5 (IntAct) [PMID 22810585]; KPNA6 (BioGRID) [PMID 32296183]; KPNB1 (IntAct/BioGRID) [PMID 26496610, 33961781, 35271311]; LDLRAD1 (BioGRID) [PMID 33961781]; LGR4 (BioGRID) [PMID 33961781]; LMBR1L (BioGRID) [PMID 31073040]; LMNA (IntAct/BioGRID) [PMID 22412018, 24927568, 29568061, 32344865, 34079125]; LMNB1 (BioGRID) [PMID 34079125]; LOXL4 (BioGRID) [PMID 33961781]; LPXN (BioGRID/HPRD) [PMID 16189514, 32296183]; LRP3 (BioGRID) [PMID 33961781]; LTBR (BioGRID) [PMID 26186194, 28514442, 33961781]; MAGED1 (BioGRID) [PMID 32296183]; MAMDC4 (BioGRID) [PMID 33961781]; MANSC1 (BioGRID) [PMID 33961781].
POM121C interacts with MARF1 (IntAct/BioGRID) [PMID 27173435]; MEOX2 (BioGRID) [PMID 25416956]; MORN5 (BioGRID) [PMID 32296183]; MPPE1 (BioGRID) [PMID 33961781]; NAA40 (BioGRID) [PMID 33916271]; NFKBIA (BioGRID/HPRD) [PMID 16189514, 32296183]; NISCH (IntAct/BioGRID) [PMID 27173435]; NR3C1 (BioGRID) [PMID 31182584]; NSUN5P1 (BioGRID) [PMID 33961781]; NUP107 (IntAct/BioGRID) [PMID 26496610]; NUP133 (BioGRID) [PMID 24927568]; NUP153 (IntAct/BioGRID) [PMID 26496610]; NUP155 (BioGRID) [PMID 34079125]; NUP160 (BioGRID) [PMID 24927568]; NUP35 (BioGRID) [PMID 24927568, 32344865]; NUP43 (BioGRID) [PMID 24927568, 26912792, 32344865]; NUP50 (BioGRID) [PMID 34079125]; NUP85 (BioGRID) [PMID 24927568]; NXF1 (BioGRID) [PMID 29395067]; OBSL1 (BioGRID) [PMID 24711643]; OPALIN (BioGRID) [PMID 33961781]; OTUD6A (BioGRID) [PMID 32296183]; PAN2 (IntAct/BioGRID) [PMID 27173435]; PAXIP1 (BioGRID) [PMID 25416956]; PCDHB16 (BioGRID) [PMID 28514442, 33961781].
POM121C interacts with PCDHB3 (BioGRID) [PMID 33961781]; PCDHB7 (BioGRID) [PMID 33961781]; PCDHGA4 (BioGRID) [PMID 33961781]; PCDHGB4 (BioGRID) [PMID 33961781]; PCDHGB5 (BioGRID) [PMID 33961781]; PCDHGC4 (BioGRID) [PMID 33961781]; PCNA (IntAct/BioGRID) [PMID 26030842, 26496610]; PI15 (BioGRID) [PMID 33961781]; PIGH (BioGRID) [PMID 33961781]; PLEKHA4 (BioGRID) [PMID 31091453]; PNMA2 (BioGRID) [PMID 33961781]; PRMT2 (BioGRID) [PMID 26186194, 28514442, 33961781]; RAB9A (BioGRID) [PMID 34079125]; RBPMS (BioGRID/HPRD) [PMID 16189514, 25416956]; REEP5 (BioGRID) [PMID 34079125]; RHBDD1 (BioGRID) [PMID 31177093]; RHBDF2 (BioGRID) [PMID 31177093]; RHOF (BioGRID) [PMID 31871319]; RNF113A (BioGRID) [PMID 35819319]; RNF43 (BioGRID) [PMID 34702444]; SCAP (BioGRID) [PMID 33961781]; SEC61B (BioGRID) [PMID 34079125]; SEC62 (BioGRID) [PMID 34079125]; SEH1L (IntAct/BioGRID) [PMID 26496610]; SEPTIN14 (BioGRID) [PMID 33961781].
POM121C interacts with SFTPC (BioGRID) [PMID 33961781]; SH3KBP1 (BioGRID) [PMID 19531213]; SHISA3 (BioGRID) [PMID 33961781]; SIRT6 (BioGRID) [PMID 34244565]; SLC39A12 (IntAct/BioGRID) [PMID 28514442, 33961781]; SNRNP40 (BioGRID) [PMID 37689310]; SOWAHA (IntAct/BioGRID) [PMID 27173435]; SPAG5 (BioGRID) [PMID 32296183]; SPINT2 (BioGRID) [PMID 26186194, 28514442, 33961781]; SSR1 (BioGRID) [PMID 34079125]; STAT3 (BioGRID) [PMID 32296183]; STAT5A (BioGRID) [PMID 21988832]; SYNE3 (BioGRID) [PMID 34079125]; TEX11 (BioGRID/HPRD) [PMID 16189514, 25416956]; TEX28 (BioGRID) [PMID 28514442, 33961781]; TEX28P1 (BioGRID) [PMID 28514442, 33961781]; TEX28P2 (BioGRID) [PMID 28514442, 33961781]; TFIP11 (BioGRID) [PMID 32296183]; TIPARP (BioGRID) [PMID 35439318]; TLE3 (BioGRID) [PMID 37689310]; TMED7 (BioGRID) [PMID 33961781]; TMEM130 (BioGRID) [PMID 33961781]; TMEM169 (BioGRID) [PMID 33961781]; TMT1A (BioGRID) [PMID 34079125]; TOP3B (BioGRID) [PMID 35748872].
POM121C interacts with TOX3 (BioGRID) [PMID 32296183]; TRAF2 (BioGRID) [PMID 32296183]; TRAF3 (BioGRID) [PMID 32296183]; TRIM23 (BioGRID/HPRD) [PMID 16189514, 32296183]; TRIM25 (BioGRID) [PMID 29117863]; TRIM27 (BioGRID) [PMID 32296183]; TRIM49 (BioGRID) [PMID 32296183]; TRIM66 (BioGRID) [PMID 31753913]; TRIM67 (BioGRID) [PMID 36215168]; TRIP6 (BioGRID/HPRD) [PMID 16189514, 32296183]; TSPAN15 (BioGRID) [PMID 33961781]; TTYH1 (BioGRID) [PMID 33961781]; TUBB (BioGRID) [PMID 33961781]; UBE2I (IntAct/BioGRID) [PMID 26496610]; UBQLN2 (BioGRID) [PMID 32296183]; UNC5CL (BioGRID) [PMID 28514442, 33961781]; WRAP53 (BioGRID) [PMID 33961781]; ZMYND12 (BioGRID) [PMID 32296183]; ZNRF4 (BioGRID) [PMID 28514442, 33961781]; ZRANB1 (BioGRID) [PMID 35944360].